# Med22

Organism: Mus musculus
Source: miEAA, miRTarBase mature

microRNAs (11):
- mmu-miR-449c-5p
- mmu-miR-3473d
- mmu-miR-449a-5p
- mmu-miR-1199-5p
- mmu-miR-34c-5p
- mmu-miR-674-5p
- mmu-miR-34a-5p
- mmu-miR-5134-5p
- mmu-miR-3069-5p
- mmu-miR-34b-5p
- mmu-miR-449b
